Cell type: Langerhans cells, Lung
Species: Homo sapiens
Database: singleCellBase
Subtypes: MYELOID 5
Papers: Phenotype molding of stromal cells in the lung tumor microenvironment
Tissue: Lung

Markers, PMID 29988129 (5):
FCER1A CD1A PKIB CD1E CD1C
